Organism: Mus musculus
Source: miEAA, GO Annotations indirect mature

microRNAs (1):
mmu-miR-15a-5p

microRNA set: [acyl-carrier-protein] S-malonyltransferase activity (GO:0004314)
